Gene set: LK2
Species: Homo sapiens
Database: Enrichr library DepMap WG CRISPR Screens Sanger CellLines 2019
Set type: genes whose CRISPR knockout reduces the fitness of a cancer cell line
Resource: https://depmap.org/

Genes (416):
PSMD8, GAR1, TYMS, DDX3X, SOD2, FIBCD1, ELP5, CD3D, VCX, TFDP1, C12orf75, SLC39A10, NACA, ORC5, BMF, TPRKB, NAA30, TMEM242, CD164, WDR24, WDR55, ELP2, ARPC2, UBE2S, GTF3C3,
IFNA21, IFNL2, VCX2, ZNHIT6, SRP14, ASCC3, ISY1-RAB43, MPHOSPH6, SDHD, MZT2A, BRI3, XPOT, HYDIN, MAPRE1, SMARCA4, FNTB, TAF4, SPRR2G, FBLIM1, BPTF, DDX51, ACVR1, UTP23, CENPO, SSX3,
OIP5, SYNCRIP, PIGC, ZNF217, ACIN1, MRPL24, PTPMT1, CELSR2, CTAG1B, AIRIM, TTF2, RSPH10B2, WDR48, NXT1, PIGY, MRPL50, ATP5F1C, FCGR1A, SVBP, LSM14A, ARL4A, BORA, WDR59, CYCS, NDUFAB1,
IGF1R, CEP85, NDUFS8, ULBP2, COX11, CTPS1, CENPT, IMPDH2, ANLN, ACTB, ATL2, DNM1L, NDOR1, SKP2, KRTAP4-8, THAP11, CDK2, IRS2, TMEM258, RNF103-CHMP3, SKA3, RTCB, RRAGA, WBP1, CCDC77,
VHL, EDC4, FURIN, OGDH, TTC4, PCM1, UTP3, VMA21, BTAF1, BIRC6, CHCHD2, SHQ1, GTF2IRD2B, TACC1, RPN1, E2F3, MYL12A, CEP192, KRTAP10-9, DRAP1, POU5F1, UBA6, PGK1, TBCC, FDPS,
NDUFA13, CCDC144A, GOT2, GABPB1, SINHCAF, KIF14, TAGLN2, SPRR1B, LGALS9, RAD51D, MTRF1L, CACYBP, NDUFA11, ARPC3, ETFRF1, NDUFA3, CSTA, DNLZ, CHCHD3, DHX35, HMGB3, PTTG2, TAF5L, SGF29, GTF2H2,
SHLD2, GNB1L, DNAJC9, DHX33, AHCYL1, SEPHS2, MOB4, BRD7, BAK1, SMS, ATP5PF, RPN2, ARHGAP21, TSEN2, KLRC2, H2AC20, NUMA1, PARL, CXXC1, LRPPRC, NELFA, BMPR1A, ADAT3, IPO7, HSPD1,
GEMIN2, RBM48, TRIM37, PRP4K, TEDC1, CTNNB1, NOP9, MCMBP, PDE6G, KLF4, POT1, GPX4, ZNF431, XRCC2, RBM28, UROD, SLC2A1, UBA3, HMGB1, B3GALNT1, NMT1, NDE1, SNAP23, MVD, SUCLA2,
YY1, MRPS18A, HIKESHI, DPAGT1, SLC20A1, YWHAZ, ATP5MGL, PPCS, NAE1, AKTIP, NDUFS2, UPK3BL1, HIGD2A, PTMS, POU3F2, MAFG, DSTN, KRABD4, GTF2H4, HIRA, NOL11, STX5, PRB4, RTN4IP1, POTED,
PPP1R14B, NDUFC1, MPRIP, NELFE, GYPE, MYB, CEND1, SOFU1, IDI1, ANP32B, QRSL1, AHCY, RGPD2, CCDC6, DHPS, GABARAP, SRPRB, ABHD17A, EXTL3, UBAP2L, COX7C, LSM12, WDR74, PHC1, FOXM1,
MTHFD1, ATP5PD, MIS18BP1, PDSS1, KAT2A, ZC3H18, WAPL, CIAO2A, SMAD4, TIMCC, UBQLN4, EIF4G1, TPI1, GJA1, SRSF6, H2AZ1, VPS35, GFER, MYBL2, TADA3, DCP2, PNKP, HK2, CCDC174, CMC1,
MED26, EXOC1, RFPL2, RANBP2, AK4, ZNF706, ALG10B, PRKRA, TAF8, VPS26A, UQCRC1, CXCL2, LLPH, FECH, UQCRH, PIM1, ZNF705D, OCM2, CRIPTO, ATP5PO, MTPAP, RPS19BP1, XRN1, GOLT1B, OXA1L,
XRCC3, MRPS28, CENPQ, LRIG1, COX6B1, MBTPS1, NUDCD3, HPCAL1, MLST8, HSBP1, RTTN, SLC25A5, TMX2, TELO2, MBTD1, PTP4A1, PYURF, GCSH, VOPP1, ANKRD36, ATP5F1B, PERP, MED12, SOX2, STRADB,
RAPGEF1, NFE2L3, GPR61, NAA38, AP1S2, CRLS1, PPP4R2, EIF4B, VCF2, PIK3CA, ST3GAL1, NDUFB1, VEZF1, PRAMEF22, TRIM49, KRTAP5-8, POLR1D, TLK2, TRMT6, OSBP, TUBG2, NOC4L, NHERF4, SLC3A2, MCTS1,
ALG13, NFE2L2, MBTPS2, ARFRP1, COX5B, NAA25, SLC25A38, PDCD6IP, MRPL17, NFYB, CUL2, STIL, GPR37L1, TEDC2, RASA4B, WNK1, RPL10, NOP53, SNRPC, ZMAT5, CIT, THG1L, KRTAP9-6, BTF3, SPIC,
NDUFS7, ZNF574, IGLON5, PSMG2, ATP5PB, RHOF, LMNA, EP300, XAGE3, RRP36, RAB1B, PGAM1, NDUFB7, ADHFE1, GNAI1, CFL1, EAPP, CTU1, FGFR1, INO80B, POLR2M, ESCO2, NUTM2F, AP1G1, COX20,
DDX11, AIFM1, PPP1R15B, GSTA5, MIMS1, PRAC1, VTI1B, HSP90B1, MRPL10, MIOS, CDAN1, CDIN1, HSD3B1, ZNF285, YPEL5, NDUFB4
